Set: IL6ST
Species: Homo sapiens
Database: Harmonizome dataset MSigDB Cancer Gene Co-expression Modules
Description: interleukin 6 signal transducer. The protein encoded by this gene is a signal transducer shared by many cytokines, including interleukin 6 (IL6), ciliary neurotrophic factor (CNTF), leukemia inhibitory factor (LIF), and oncostatin M (OSM). This protein functions as a part of the cytokine receptor complex. The activation of this protein is dependent upon the binding of cytokines to their receptors. vIL6, a protein related to IL6 and encoded by the Kaposi sarcoma-associated herpesvirus, can bypass the interleukin 6 receptor (IL6R) and directly activate this protein. Knockout studies in mice suggest that this gene plays a critical role in regulating myocyte apoptosis. Alternatively spliced transcript variants have been described. A related pseudogene has been identified on chromosome 17. [provided by RefSeq, May 2014] (NCBI Entrez Gene Database, 3572)
Link: http://www.broadinstitute.org/gsea/msigdb/cards/GCM_IL6ST
Set type: co-expressed gene
Association: gene-gene associations by co-expression of genes across collections of microarray samples
Measurement: gene expression by microarray or RNA-seq

Genes (54):
- ACAD11 (acyl-CoA dehydrogenase family member 11)
- ANKFY1 (ankyrin repeat and FYVE domain containing 1)
- ARL8B (ARF like GTPase 8B)
- ATMIN (ATM interactor)
- ATP2B2 (ATPase plasma membrane Ca2+ transporting 2)
- C1orf198 (chromosome 1 open reading frame 198)
- CCDC25 (coiled-coil domain containing 25)
- CDC50A (cell division cycle 50 P4-ATPase accessory subunit A)
- CHST10 (carbohydrate sulfotransferase 10)
- CLDND1 (claudin domain containing 1)
- CRKL (CRK like proto-oncogene, adaptor protein)
- DDHD2 (DDHD domain containing 2)
- DLG1 (discs large MAGUK scaffold protein 1)
- DYNC1LI2 (dynein cytoplasmic 1 light intermediate chain 2)
- EFCAB14 (EF-hand calcium binding domain 14)
- ERBIN (erbb2 interacting protein)
- FAM219A (family with sequence similarity 219 member A)
- FBXW11 (F-box and WD repeat domain containing 11)
- GFM2 (GTP dependent ribosome recycling factor mitochondrial GFM2)
- GLT8D1 (glycosyltransferase 8 domain containing 1)
- GLTP (glycolipid transfer protein)
- GOLGA7 (golgin A7)
- GOLM2 (golgi membrane protein 2)
- GORASP1 (golgi reassembly stacking protein 1)
- IL6ST (interleukin 6 cytokine family signal transducer)
- IPO5 (importin 5)
- KCNJ10 (potassium inwardly rectifying channel subfamily J member 10)
- KIF3B (kinesin family member 3B)
- LANCL1 (LanC like glutathione S-transferase 1)
- MAP4K4 (mitogen-activated protein kinase kinase kinase kinase 4)
- MTCH2 (mitochondrial carrier 2)
- MTMR4 (myotubularin related protein 4)
- MYO10 (myosin X)
- MYO9A (myosin IXA)
- NAPG (NSF attachment protein gamma)
- PACS2 (phosphofurin acidic cluster sorting protein 2)
- PHAX (phosphorylated adaptor for RNA export)
- PJA2 (praja ring finger ubiquitin ligase 2)
- PREX1 (phosphatidylinositol-3,4,5-trisphosphate dependent Rac exchange factor 1)
- RAB22A (RAB22A, member RAS oncogene family)
- RDX (radixin)
- RTN4 (reticulon 4)
- SELENOI (selenoprotein I)
- SH2B1 (SH2B adaptor protein 1)
- SIRT2 (sirtuin 2)
- SPRED2 (sprouty related EVH1 domain containing 2)
- TACC1 (transforming acidic coiled-coil containing protein 1)
- TBC1D10B (TBC1 domain family member 10B)
- TEX261 (testis expressed 261)
- TMED5 (transmembrane p24 trafficking protein 5)
- TNS2 (tensin 2)
- TSNAX (translin associated factor X)
- WSB1 (WD repeat and SOCS box containing 1)
- XPOT (exportin for tRNA)
